regulation of compound eye photoreceptor development (GO:0045314)
Drosophila melanogaster, FlyEnrichr library GO Biological Process 2018

Set type: genes annotated to a Gene Ontology biological process

Genes (12):
- neur (neuralized)
- pAbp (poly(A) binding protein)
- N (Notch)
- Mbs (Myosin binding subunit)
- Kr-h1 (Kruppel homolog 1)
- Nct (Nicastrin)
- PDZ-GEF (PDZ domain-containing guanine nucleotide exchange factor)
- sty (sprouty)
- Dlip3 (Dorsal interacting protein 3)
- csw (corkscrew)
- mbt (mushroom bodies tiny)
- oc (ocelliless)
